# Hemophagocytic Syndrome

Organism: Homo sapiens
Source: Harmonizome dataset DisGeNET Gene-Disease Associations
Set type: disease
Association: gene-disease associations curated from genetic association studies
Measurement: genetic association by data aggregation from genome-wide association and other genetic association studies

Genes (23):
IFNG, TLR9, BCL3, ALK, APCS, SH2D1A, PDLIM7, IL10, LYST, ASRGL1, FGL1, NCAM1, TNF, P2RX7, AP3B1, HAVCR2, HPS1, RAB27A, IL2, IL18, ITK, MIP, ATF5

Link: https://www.disgenet.org/browser/0/1/0/C3887558
